# Ciliated Epithelial Cell Esophagus Human

Organism: Homo sapiens
Source: Enrichr library CellMarker 2024
Set type: marker genes of a cell type
Resource: http://bio-bigdata.hrbmu.edu.cn/CellMarker/

Genes (413):
ABCA13 ABCB10 ADAP1 ADGB ADGRE5 AGBL2 AGBL5 AK8 AK9 AKAP14 ALDH16A1 ALDH1A1 ALDH3B1 ALMS1 ANG ANKMY1 ANKRD18A ANKRD54 ANKRD66 ANKUB1 AP3M2 APBB2 APCDD1 APH1B ARHGAP18
ARHGAP39 ARHGEF11 ARHGEF38 ARL13B ARMC2 ARMC3 ARMCX5-GPRASP2 ASIC1 ASTN2 ATAT1 ATP2C2 ATP6V0A4 ATP6V1C2 ATXN2 B9D1 BAIAP3 BASP1 BBS1 BBS5 BCAS3 BPIFB1 BTC C2CD2L C5AR1 CABCOCO1
CACNG6 CAPS2 CAPSL CCDC13 CCDC148 CCDC157 CCDC170 CCDC181 CCDC24 CCDC33 CCDC39 CCDC60 CCDC74A CCDC74B CCDC78 CCDC81 CCDC88C CCN2 CD164L2 CD38 CDHR3 CDHR4 CDS1 CEBPA CEP162
CEP43 CEP97 CES1 CES4A CFAP126 CFAP20DC CFAP210 CFAP221 CFAP276 CFAP299 CFAP300 CFAP43 CFAP44 CFAP46 CFAP47 CFAP52 CFAP53 CFAP54 CFAP57 CFAP61 CFAP69 CFAP90 CFAP91 CFAP92 CFAP95
CFP CHST11 CHST9 CIBAR2 CLDN16 COL4A5 CP CPEB1 CPLANE1 CRNN CROCC CSMD1 CSPP1 CST6 CXXC4 DALRD3 DCDC1 DCDC2 DCP1B DGCR6 DHRS9 DLEC1 DMPK DNAAF1 DNAAF19
DNAAF4 DNAH1 DNAH10 DNAH11 DNAH12 DNAH5 DNAH6 DNAH7 DNAH9 DNAI1 DNAI2 DNAI3 DNAI4 DNAI7 DNAL1 DPCD DPY19L1 DPY19L2 DRC10 DRC11 DRC2 DRC4 DTHD1 DTNA DYDC2
DYNC2H1 DYNLT5 DZIP1L DZIP3 ECRG4 ECT2L EFCAB10 EFHB EFHC1 EFHC2 ENDOG ENPP4 ENPP5 ERBB4 ERICH2 FABP6 FAM174A FAM227A FAM81B FBXO15 FBXO31 FBXO36 FGF14 FHAD1 FRMPD2
FYB2 GALC GALNS GAS2L2 GCA GJA4 GLB1L HHLA2 HOATZ HYDIN IFT46 IFT57 IFT80 IFT81 IFT88 IKZF4 IL20RA IL5RA INPP5B IQCH IQUB ITGAL ITGBL1 KATNB1 KCNB1
KCNE1 KCNMB2 KCNRG KIAA2012 KIF17 KIF19 KIF27 KIF3A KIF6 KIF9 KLHDC9 KLHL32 KNDC1 KSR1 LDLRAD1 LGR4 LKAAEAR1 LMLN LRIG1 LRRC10B LRRC23 LRRC27 LRRC46 LRRC61 LRRC71
LRRC74B LRRIQ1 LRWD1 LTBP1 LZTFL1 MACF1 MAP9 MAPK15 MAPRE3 MAT1A MB MDH1B METTL27 MLF1 MLLT1 MLPH MOB1B MORN2 MORN3 MPDZ MRLN MS4A7 NBEA NEK10 NEK5
NELL2 NHLRC4 NOVA1 NPHP1 NPIPA1 NWD1 NXF3 ODAD1 ODAD4 OSGEP OTUD1 OXTR P4HTM PACRG PECR PFN2 PHTF1 PIH1D2 PLAAT2 PLCB2 PLCG2 PLEKHS1 PNO1 POLQ PPP1R36
PPP1R42 PRICKLE2 PRR29 PRUNE2 PSENEN PTPRT PTRH1 PZP QTRT1 RABL2A RABL2B RAET1E RARB RASA3 RBM38 RGS22 RHPN1 RIBC1 RIBC2 RIIAD1 RITA1 RNLS ROPN1L RPGRIP1L RRAD
RSPH1 RSPH4A RSPH9 RUVBL1 SAMD15 SAXO2 SAXO6 SCGB2A1 SDF2L1 SGMS2 SHANK2 SIAH3 SLC12A7 SLC13A3 SLC22A16 SLC25A29 SLC27A2 SLC41A1 SLC44A4 SLC67A1 SLC6A9 SLC7A2 SLC9A4 SMPD2 SMPD3
SNTN SNX13 SNX29 SNX7 SPA17 SPAG1 SPAG17 SPAG6 SPAG8 SPATA17 SPATA18 SPATA4 SPATA6L SPATS1 SPEF1 SPEF2 SSBP4 SSUH2 ST6GALNAC2 STK33 STMND1 STOML3 STX2 STX7 SVOPL
SYBU SYNE1 SYT10 SYTL3 TBC1D31 TCTN1 TEKT2 TEKT3 TEKT4 TFF3 TGM3 TIMM10B TMC5 TMEM151B TMEM190 TMEM231 TMEM232 TMEM234 TMEM45B TMEM67 TNFRSF19 TOGARAM2 TP73 TRIM37 TRMT1
TRMT9B TRPC1 TSNAXIP1 TSPAN15 TSPAN19 TTC16 TTC21A TTC23L TTLL6 TTLL7 TTLL9 TUBA4B TXNDC11 UBE3D UBXN10 UBXN11 USP2 USP24 USP51 VWA3A VWA3B WARS1 WDR19 WDR38 WDR54
WDR5B WDR90 WFDC3 WNT16 ZBBX ZBED4 ZMYND10 ZMYND12 ZNF273 ZNF322 ZNF440 ZNF674 ZNF785
